Organism: Homo sapiens
Source: miEAA, miRTarBase mature

microRNAs (1):
hsa-miR-26b-5p

microRNA set: IRGC
